GTPase activator activity
Candida albicans SC5314, Gene Ontology annotations

Binds to and increases the activity of a GTPase, an enzyme that catalyzes the hydrolysis of GTP.

Identifier: GO:0005096
Synonyms: GAP activity
Parent terms: is a enzyme activator activity; is a GTPase regulator activity
Aspect: molecular function
Evidence codes: IBA biological aspect of ancestor; IDA direct assay; IEA electronic annotation; IGI genetic interaction; IMP mutant phenotype; IPI physical interaction; ISS sequence or structural similarity; NAS non-traceable author statement; TAS traceable author statement

Genes annotated directly (16):
- AGE1 (Age1p): enables, NAS PMID:15387822; IBA
- AGE3 (Age3p): enables, IGI with SGD:S000002385 PMID:20700541
- BEM2 (Bem2p): enables, IGI with CGD:CAL0000177908 PMID:39688394; IPI with CGD:CAL0000177908 PMID:39688394
- BEM3 (Bem3p): enables, IDA PMID:17673907; IBA
- BUD2 (Bud2p): enables, NAS PMID:15387822; IMP PMID:16002653; ISS PMID:16002653; IBA
- CAALFM_C301070CA (uncharacterized protein): enables, IEA; IBA
- CAALFM_C702090CA (uncharacterized protein): contributes to, IBA
- CAALFM_CR08680CA (uncharacterized protein): contributes to, IEA
- LRG1 (Lrg1p): enables, IGI with CGD:CAL0000192659 PMID:27788136; IMP PMID:27788136
- NPR2 (nitrogen permease regulating protein): contributes to, IEA; IBA
- RGA2 (Rga2p): enables, IDA PMID:17673907; IBA
- RGD1 (Rgd1p): enables, NAS PMID:15387822; IDA PMID:20637818; IBA
- RGD3 (Rgd3p): enables, IEA; IBA
- SST2 (GTPase-activating protein): enables, IMP PMID:16400182; ISS PMID:16400182; IBA
- TSC2 (Tsc2p): enables, TAS PMID:19095072; IEA; IBA
- YRB1 (Ran GTPase-binding protein): enables, ISS PMID:11447597 | contributes to, IEA

Genes annotated directly: enables, IBA (22):
- AGE2 (Age2p)
- BUB2 (Bub2p)
- CAALFM_C109320CA (uncharacterized protein)
- CAALFM_C302080WA (uncharacterized protein)
- CAALFM_C305510WA (uncharacterized protein)
- CAALFM_C500760WA (Rab GTPase-activating protein)
- CAALFM_C701660CA (uncharacterized protein)
- CAALFM_CR05900WA (uncharacterized protein)
- CAALFM_CR07190WA (uncharacterized protein)
- CAALFM_CR08290WA (uncharacterized protein)
- GVP36 (Gvp36p)
- GYP1 (Gyp1p)
- GYP2 (Gyp2p)
- GYP5 (Gyp5p)
- GYP7 (Gyp7p)
- GYP8 (Gyp8p)
- IQG1 (Iqg1p)
- IRA2 (Ras GTPase activating protein)
- RNA1 (GTPase-activating protein)
- SAC7 (Sac7p)
- SEC23 (GTPase-activating protein)
- SRO77 (putative Rab GTPase-binding protein)
